Organism: Pseudomonas aeruginosa PAO1
Source: Gene Ontology annotations
Aspect: biological process
Evidence codes: EXP inferred from experiment; IEA electronic annotation

Genes annotated directly (1):
- arcD (arginine/ornithine antiporter): involved in, EXP PMID:2158926; IEA

GO term: L-arginine transmembrane transport
The directed movement of L-arginine across a membrane.
Identifier: GO:1903826
Parent terms: is a L-alpha-amino acid transmembrane transport; is a basic amino acid transmembrane transport
